Organism: Homo sapiens
Source: Orphanet rare diseases and associated genes

Associated genes (1):
- FA2H (fatty acid 2-hydroxylase): disease-causing germline mutation(s), PMID:20104589

Disease: Autosomal recessive spastic paraplegia type 35
Autosomal recessive spastic paraplegia type 35 is a rare form of hereditary spastic paraplegia characterized by childhood (exceptionally adolescent) onset of a complex phenotype presenting with lower limb (followed by upper limb) spasticity with hyperreflexia and extensor plantar responses, with additional manifestations including progressive dysarthria, dystonia, mild cognitive decline, extrapyramidal features, optic atrophy and seizures. White matter abnormalities and brain iron accumulation have also been observed on brain magnetic resonance imaging.
Identifier: ORPHA:171629
Parent terms: is a Autosomal recessive complex spastic paraplegia
